negative regulation of renal phosphate excretion (GO:1903403)
Homo sapiens, miEAA, GO Annotations indirect mature

microRNAs (17):
hsa-miR-2276-5p, hsa-miR-489-3p, hsa-miR-4469, hsa-miR-6769b-3p, hsa-miR-6515-3p, hsa-miR-6749-3p, hsa-miR-5193, hsa-miR-1236-3p, hsa-miR-7111-3p, hsa-miR-6881-3p, hsa-miR-3183, hsa-miR-4723-3p, hsa-miR-642a-5p, hsa-miR-6780a-3p, hsa-miR-5195-5p, hsa-miR-6887-3p, hsa-miR-4667-3p
